Transcription factor: TOP1 (DNA topoisomerase I) (part 3 of 3)
Species: Homo sapiens
Database: TFLink, small- and large-scale evidence

Targets, continued:
RASD1 RASGEF1C RASGRP3 RASL11A RASSF4 RASSF5 RASSF6 RAVER1 RAVER2 RB1CC1 RBAK RBAK-RBAKDN RBBP5 RBBP6 RBBP8 RBBP8NL RBBP9 RBCK1 RBFA RBFOX2 RBIS RBKS RBL1 RBM10 RBM12B
RBM14 RBM15 RBM15B RBM17 RBM18 RBM19 RBM20 RBM22 RBM23 RBM25 RBM26 RBM27 RBM28 RBM34 RBM39 RBM4 RBM43 RBM45 RBM47 RBM48 RBM4B RBM6 RBM7 RBM8A RBMS3
RBMX2 RBMXL1 RBP7 RBPJ RBPJL RBPMS RBSN RC3H2 RCBTB2 RCC1 RCCD1 RCHY1 RCL1 RCN1 RCN2 RCOR3 RCVRN RDH10 RDH11 RDH13 RDH14 RDH5 RDM1 RDX RECQL
RECQL5 REEP1 REEP3 REEP6 REG4 REL RELA RELT REPIN1 REPS1 RERE RERG RESF1 REST RET RETREG1 RETREG2 RETREG3 RETSAT REV1 REV3L REXO1 REXO2 REXO4 REXO5
RFC1 RFC2 RFC3 RFC4 RFESD RFFL RFK RFPL2 RFT1 RFTN1 RFWD3 RFX1 RFX2 RFX3 RFXAP RGL1 RGMA RGMB RGS10 RGS12 RGS14 RGS2 RGS20 RGS22 RGS3
RGS4 RGS5 RGS6 RGS9 RGS9BP RHBDD2 RHBDF2 RHBDL1 RHBG RHCE RHEB RHOA RHOB RHOBTB2 RHOBTB3 RHOC RHOD RHOF RHOG RHOT1 RHOU RHPN1 RHPN2 RIBC1 RIBC2
RIC8B RIDA RIF1 RILPL2 RIMKLA RIMOC1 RIN1 RIN3 RING1 RINL RINT1 RIOK1 RIOK2 RIOX1 RIOX2 RIPK1 RIPK2 RIPOR1 RIT1 RLF RLIG1 RLN1 RMC1 RMDN1 RMDN3
RMND1 RMND5B RMP64 RNASE11 RNASE4 RNASEH2A RNASEK RNASEK-C17orf49 RND1 RND2 RND3 RNF103 RNF11 RNF111 RNF113A RNF115 RNF121 RNF123 RNF128 RNF13 RNF135 RNF139 RNF14 RNF141 RNF144A
RNF144B RNF145 RNF146 RNF149 RNF151 RNF157 RNF167 RNF168 RNF170 RNF181 RNF182 RNF19A RNF19B RNF207 RNF208 RNF214 RNF215 RNF216 RNF217 RNF220 RNF225 RNF32 RNF34 RNF38 RNF4
RNF41 RNF43 RNF6 RNF8 RNFT1 RNFT2 RNH1 RNMT RNPC3 RNPS1 RO60 ROBO3 ROCK1 ROGDI ROM1 ROPN1L ROR1 ROR2 RPA1 RPA2 RPA3 RPAIN RPAP1 RPAP2 RPAP3
RPE65 RPF2 RPGR RPIA RPL10A RPL11 RPL13A RPL14 RPL15 RPL17 RPL17-C18orf32 RPL18 RPL18A RPL19 RPL22 RPL23A RPL26 RPL26L1 RPL27 RPL27A RPL29 RPL30 RPL31 RPL32 RPL35A
RPL36 RPL36A RPL36A-HNRNPH2 RPL38 RPL41 RPL5 RPL6 RPL7 RPL7A RPL7L1 RPL9 RPLP0 RPLP1 RPLP2 RPN1 RPN2 RPP14 RPP21 RPP25L RPP38 RPP40 RPRD2 RPRM RPRML RPS10
RPS10-NUDT3 RPS11 RPS15 RPS16 RPS17 RPS19 RPS2 RPS20 RPS27A RPS27L RPS29 RPS3 RPS3A RPS4X RPS5 RPS6KA5 RPS6KB1 RPS6KB2 RPS6KC1 RPS6KL1 RPS7 RPS8 RPS9 RPSA RPTOR
RPUSD1 RPUSD2 RPUSD4 RRAGA RRAS RRBP1 RRM1 RRM2 RRM2B RRP1 RRP12 RRP15 RRP1B RRP36 RRP9 RRS1 RSAD1 RSBN1 RSF1 RSKR RSL24D1 RSPH1 RSPH14 RSPH3 RSPO2
RSPRY1 RSRC1 RSRC2 RSRP1 RSU1 RTCA RTEL1 RTEL1-TNFRSF6B RTF1 RTKN RTKN2 RTL10 RTL5 RTL8A RTN2 RTN3 RTN4 RTN4RL1 RTRAF RTTN RUBCN RUFY1 RUFY4 RUNDC3B RUNX1
RUNX2 RUSC1 RUSC2 RUSF1 RUVBL1 RWDD1 RWDD2A RWDD2B RWDD3 RWDD4 RXYLT1 RYBP RYK RYR1 S100A1 S100A10 S100A11 S100A13 S100A14 S100A2 S100A4 S100PBP S1PR1 S1PR2 S1PR5
SAA2 SAA2-SAA4 SAC3D1 SACK1A SACK1B SACK1D SACM1L SAE1 SAFB SAFB2 SAMD10 SAMD11 SAMD12 SAMD13 SAMD14 SAMD4A SAMD4B SAMHD1 SAMM50 SAMTOR SANBR SAP18 SAP30BP SAP30L SAR1A
SAR1B SARAF SARS1 SARS2 SART1 SART3 SASH1 SASS6 SAT1 SAT2 SATB1 SATB2 SAV1 SAXO2 SAXO6 SAYSD1 SBDS SBNO1 SC5D SCAF1 SCAF11 SCAF4 SCAI SCAMP1 SCAMP2
SCAMP3 SCAND1 SCAND3 SCAP SCAPER SCARA5 SCARB1 SCFD1 SCFD2 SCGB2A2 SCLT1 SCLY SCMH1 SCML1 SCN3A SCN3B SCN4B SCN5A SCN8A SCNM1 SCNN1A SCNN1B SCNN1G SCO1 SCOC
SCP2 SCPEP1 SCRIB SCRN1 SCRN2 SCRN3 SCYL3 SDAD1 SDCBP SDCCAG8 SDE2 SDF2 SDF2L1 SDHA SDHAF2 SDHAF3 SDHAF4 SDHC SDHD SDK1 SDK2 SDR39U1 SDR42E1 SEC11A SEC13
SEC14L1 SEC14L2 SEC16A SEC16B SEC22A SEC22B SEC22C SEC23B SEC23IP SEC24A SEC24B SEC24C SEC24D SEC31A SEC31B SEC61A2 SEC61B SEC61G SEC62 SECISBP2 SECISBP2L SEH1L SEL1L SEL1L3 SELENOF
SELENOH SELENOI SELENOK SELENOM SELENOS SELENOT SEM1 SEMA3A SEMA3B SEMA3C SEMA3D SEMA3G SEMA4B SEMA4C SEMA4D SEMA4F SEMA4G SEMA5B SEMA6A SEMA6C SENP2 SENP3 SENP5 SENP7 SENP8
SEPHS1 SEPSECS SEPTIN10 SEPTIN2 SEPTIN7 SEPTIN8 SEPTIN9 SERAC1 SERBP1 SERGEF SERINC1 SERINC2 SERINC3 SERINC4 SERINC5 SERP1 SERPINA1 SERPINB5 SERPINB8 SERPINE2 SERPINH1 SERPINI1 SERTAD1 SERTAD2 SERTAD4
SESN1 SESN2 SESN3 SET SETD1B SETD3 SETD4 SETD5 SETD9 SETDB1 SETDB2 SETMAR SETX SEZ6L SEZ6L2 SF1 SF3A1 SF3A3 SF3B1 SF3B3 SF3B4 SF3B5 SF3B6 SFI1 SFN
SFR1 SFSWAP SFT2D1 SFT2D2 SFT2D3 SFTPC SFXN4 SFXN5 SGF29 SGK1 SGK3 SGMS1 SGMS2 SGO1 SGO2 SGPL1 SGSH SGSM2 SGSM3 SGTB SH2B1 SH2B2 SH2B3 SH2D2A SH2D4A
SH2D5 SH2D6 SH2D7 SH3BGR SH3BP1 SH3BP2 SH3BP4 SH3BP5 SH3BP5L SH3D19 SH3GL1 SH3KBP1 SH3PXD2B SH3RF1 SH3RF2 SH3TC2 SH3YL1 SHARPIN SHB SHBG SHC1 SHC3 SHC4 SHCBP1 SHF
SHISA4 SHISA5 SHLD2 SHLD3 SHMT1 SHMT2 SHOC1 SHOC2 SHOX2 SHPK SHPRH SHQ1 SHROOM3 SHTN1 SIAE SIAH1 SIAH2 SIDT2 SIKE1 SIL1 SINHCAF SIPA1 SIPA1L3 SIRAL1 SIRPA
SIRT1 SIRT2 SIRT5 SIRT6 SIX2 SIX4 SIX5 SKA1 SKA3 SKAP2 SKI SKIC2 SKIC3 SKIC8 SKOR1 SKP1 SKP2 SLAIN2 SLC10A3 SLC10A5 SLC10A7 SLC11A1 SLC11A2 SLC12A1 SLC12A2
SLC12A6 SLC12A7 SLC12A8 SLC12A9 SLC14A1 SLC15A3 SLC15A4 SLC16A1 SLC16A10 SLC16A13 SLC16A14 SLC16A3 SLC16A5 SLC16A6 SLC16A7 SLC17A5 SLC18B1 SLC19A1 SLC19A2 SLC1A1 SLC1A3 SLC1A5 SLC20A2 SLC22A14 SLC22A15
SLC22A16 SLC22A23 SLC22A5 SLC22A8 SLC24A1 SLC25A1 SLC25A11 SLC25A12 SLC25A13 SLC25A15 SLC25A16 SLC25A17 SLC25A19 SLC25A20 SLC25A21 SLC25A23 SLC25A24 SLC25A27 SLC25A28 SLC25A3 SLC25A30 SLC25A32 SLC25A33 SLC25A35 SLC25A36
SLC25A37 SLC25A38 SLC25A4 SLC25A40 SLC25A42 SLC25A43 SLC25A44 SLC25A48 SLC25A51 SLC25A53 SLC26A11 SLC26A2 SLC26A5 SLC26A6 SLC27A2 SLC27A3 SLC27A4 SLC27A5 SLC27A6 SLC29A2 SLC29A3 SLC2A1 SLC2A11 SLC2A2 SLC2A4
SLC2A4RG SLC30A1 SLC30A10 SLC30A4 SLC30A5 SLC30A6 SLC30A7 SLC31A1 SLC31A2 SLC33A1 SLC33A2 SLC35A2 SLC35A3 SLC35A4 SLC35B1 SLC35B3 SLC35B4 SLC35D1 SLC35D2 SLC35E1 SLC35E3 SLC35E4 SLC35F3 SLC35F5 SLC35H1
SLC36A1 SLC36A4 SLC37A2 SLC37A3 SLC38A10 SLC38A2 SLC38A3 SLC38A6 SLC38A9 SLC39A10 SLC39A11 SLC39A4 SLC39A6 SLC39A8 SLC39A9 SLC3A2 SLC41A2 SLC43A1 SLC44A1 SLC44A3 SLC45A2 SLC45A4 SLC46A1 SLC49A4 SLC4A1AP
SLC4A2 SLC4A5 SLC50A1 SLC5A3 SLC5A6 SLC60A1 SLC60A2 SLC61A1 SLC66A2 SLC66A3 SLC67A1 SLC68A1 SLC6A17 SLC6A4 SLC71A1 SLC71A2 SLC7A1 SLC7A11 SLC7A5 SLC7A6OS SLC7A7 SLC7A8 SLC9A1 SLC9A4 SLC9A7
SLC9B1 SLC9B2 SLC9C1 SLCO5A1 SLF1 SLF2 SLIRP-OT1 SLK SLTM SLX4IP SLX9 SMAD1 SMAD3 SMAD4 SMAD5 SMAD6 SMAD7 SMAP1 SMAP2 SMARCA5 SMARCAD1 SMARCC1 SMARCC2 SMARCD1 SMARCD2
SMARCD3 SMC1A SMC1B SMC2 SMC3 SMC4 SMC5 SMCO4 SMG1 SMG5 SMG6 SMG7 SMG8 SMIM13 SMIM14 SMIM15 SMIM20 SMIM26 SMIM30 SMIM5 SMIM8 SMNDC1 SMO SMPD1 SMPD4
SMPDL3A SMPDL3B SMTN SMU1 SMURF1 SMURF2 SMYD4 SNAI2 SNAP23 SNAP47 SNAPC1 SNAPC3 SNAPC5 SNCAIP SND1 SNF8 SNORC SNPH SNRK SNRNP200 SNRNP40 SNRNP48 SNRNP70 SNRPA SNRPA1
SNRPB SNRPB2 SNRPC SNRPD1 SNRPD2 SNRPD3 SNRPE SNRPG SNU13 SNUPN SNURF SNX1 SNX10 SNX11 SNX13 SNX14 SNX15 SNX16 SNX17 SNX18 SNX19 SNX24 SNX25 SNX3 SNX30
SNX33 SNX4 SNX5 SNX6 SNX7 SNX8 SNX9 SOAT1 SOCS3 SOCS4 SOCS7 SOD1 SOD2 SON SORBS1 SORCS2 SORL1 SORT1 SOS1 SOS2 SOWAHB SOWAHD SOX12 SOX13 SOX15
SOX6 SOX7 SOX9 SP1 SP100 SP110 SP2 SP3 SP5 SP6 SP7 SPA17 SPACA5 SPACA6 SPAG1 SPAG5 SPAG7 SPAG9 SPAST SPATA1 SPATA17 SPATA2 SPATA20 SPATA24 SPATA4
SPATA6 SPATA6L SPATA7 SPATS2L SPC24 SPCS1 SPCS2 SPCS3 SPDL1 SPDYC SPECC1 SPECC1L SPEF1 SPEF2 SPEG SPG11 SPG21 SPG7 SPHK1 SPHK2 SPICE1 SPIDR SPIN1 SPINDOC SPINK2
SPINT2 SPIRE2 SPMIP5 SPNS3 SPOCD1 SPOCK1 SPOCK3 SPOP SPOPL SPOUT1 SPP1 SPPL2B SPPL3 SPRED1 SPRED2 SPRING SPRTN SPRY1 SPRY3 SPRY4 SPRYD3 SPRYD4 SPSB2 SPTAN1 SPTB
SPTBN4 SPTBN5 SPTLC1 SPTSSA SPTSSB SPTY2D1 SQLE SQSTM1 SRA1 SRCAP SRCIN1 SRD5A3 SREBF2 SREK1 SRF SRGAP1 SRGAP3 SRP14 SRP54 SRP68 SRP72 SRP9 SRPK1 SRPK2 SRPRB
SRPX2 SRR SRRD SRRM1 SRRM2 SRRM3 SRRM5 SRRT SRSF1 SRSF10 SRSF11 SRSF2 SRSF3 SRSF4 SRSF5 SRSF7 SRSF8 SRSF9 SS18 SS18L1 SS18L2 SSB SSBP1 SSBP2 SSH1
SSH3 SSMEM1 SSNA1 SSPOP SSR1 SSR3 SSTR5 SSU72 SSUH2 ST14 ST20 ST3GAL3 ST3GAL6 ST6GAL1 ST6GALNAC6 ST7 ST7L STAG1 STAG2 STAG3 STAM2 STAMBPL1 STAR STARD10 STARD13
STARD4 STAT1 STAT2 STAT3 STAT4 STAT5A STAU2 STEAP1 STEAP1B STEAP2 STEAP4 STEEP1 STIL STIM1 STIM2 STIMATE STIMATE-MUSTN1 STING1 STIP1 STK10 STK11IP STK17A STK17B STK24 STK3
STK32C STK33 STK38L STK39 STK4 STK40 STKLD1 STMN1 STMP1 STN1 STOML1 STON2 STOX1 STOX2 STPG1 STPG2 STPG4 STRADA STRADB STRAP STRBP STRC STRIP1 STRIP2 STRN
STRN4 STT3B STUM STX11 STX12 STX16 STX16-NPEPL1 STX17 STX18 STX1A STX2 STX3 STX6 STX8 STXBP1 STXBP3 STXBP4 STYK1 STYXL1 SUB1 SUCLA2 SUCLG1 SUFU SUGCT SUGP2
SUGT1 SULF2 SULT1C2 SULT6B1 SUMF2 SUMO1 SUMO2 SUN2 SUPT16H SUPT20H SUPT3H SUPT4H1 SUPT7L SUPV3L1 SURF6 SUSD1 SUV39H1 SUV39H2 SVBP SVIL SVIP SVOP SWAP70 SWSAP1 SWT1
SYAP1 SYCE2 SYCE3 SYF2 SYK SYMPK SYN2 SYNCRIP SYNE1 SYNE4 SYNGAP1 SYNGR4 SYNJ1 SYNJ2 SYNJ2BP SYNJ2BP-COX16 SYNM SYNPO2 SYNPR SYNRG SYP SYPL1 SYS1 SYS1-DBNDD2 SYT11
SYT12 SYT17 SYT5 SYT6 SYTL1 SYTL2 SYVN1 SZRD1 SZT2 TAB1 TAB2 TAB3 TACC1 TACC2 TACC3 TACO1 TADA1 TADA3 TAF1 TAF10 TAF11 TAF12 TAF13 TAF15 TAF1B
TAF1C TAF1D TAF2 TAF4B TAF5 TAF5L TAF6 TAF6L TAF7 TAF8 TAF9 TAF9B TAFA2 TAFAZZIN TAGLN2 TAMM41 TANC2 TANK TAOK1 TAOK2 TAP1 TAP2 TAPBPL TARBP1 TARDBP
TARS1 TARS2 TARS3 TAS1R1 TAS1R3 TASOR TASP1 TATDN1 TATDN3 TAX1BP1 TAX1BP3 TBC1D10A TBC1D10B TBC1D12 TBC1D13 TBC1D14 TBC1D19 TBC1D20 TBC1D22A TBC1D23 TBC1D2B TBC1D30 TBC1D31 TBC1D32 TBC1D4
TBC1D5 TBC1D7 TBC1D8 TBC1D9 TBC1D9B TBCA TBCB TBCC TBCCD1 TBCD TBCE TBCEL TBK1 TBL1XR1 TBL2 TBL3 TBP TBPL1 TBX6 TBXAS1 TCAF1 TCAIM TCEA1 TCEANC TCEANC2
TCF19 TCF25 TCF3 TCF7 TCF7L2 TCHP TCIRG1 TCOF1 TCP11L1 TCTA TCTN1 TCTN2 TCTN3 TDG TDP1 TDP2 TDRD10 TDRD3 TDRD7 TDRKH TEAD4 TEC TECPR1 TECPR2 TEFM
TEN1 TENM3 TENT2 TENT4A TENT4B TENT5A TEP1 TERF1 TERF2 TERF2IP TES TESC TESK1 TET1 TET2 TEX10 TEX14 TEX2 TEX22 TEX261 TEX264 TEX30 TEX48 TEX9 TFAM
TFAP2A TFAP2C TFAP4 TFB1M TFB2M TFCP2 TFDP1 TFDP2 TFEB TFG TFPI TFR2 TFRC TGDS TGFA TGFBR1 TGFBR2 TGFBR3 TGFBRAP1 TGIF1 TGM2 TGOLN2 TGS1 THADA THAP1
THAP10 THAP2 THAP3 THAP5 THAP6 THAP7 THAP8 THAP9 THBS3 THEM4 THEM6 THG1L THNSL1 THOC1 THOC5 THOC6 THOC7 THOP1 THRAP3 THRB THSD8 THTPA THUMPD1 THUMPD3 THYN1
TIA1 TIAL1 TICAM2 TICRR TIFA TIGAR TIGD1 TIGD2 TIGD3 TIGD4 TIGD6 TIGIT TIMELESS TIMM10 TIMM13 TIMM21 TIMM22 TIMM29 TIMM44 TIMM50 TIMM8B TIMM9 TIMMDC1 TINF2 TIPARP
TIPE2 TIPE3 TIPIN TIPRL TJAP1 TJP1 TJP2 TJP3 TK1 TK2 TKFC TKT TLCD1 TLCD2 TLCD3A TLCD3B TLCD4 TLCD4-RWDD3 TLDC2 TLE1 TLE2 TLE6 TLK1 TLK2 TLL1
TLL2 TLN2 TLR3 TM2D1 TM2D2 TM2D3 TM4SF19 TM7SF2 TM7SF3 TM9SF1 TM9SF3 TMA16 TMA7 TMBIM1 TMBIM4 TMBIM6 TMC1 TMC4 TMC5 TMC7 TMC8 TMCC1 TMCC2 TMCC3 TMCO1
TMCO4 TMCO6 TMED10 TMED2 TMED3 TMED4 TMED5 TMED7 TMEM101 TMEM105 TMEM106A TMEM106B TMEM106C TMEM108 TMEM116 TMEM117 TMEM120A TMEM120B TMEM121 TMEM126A TMEM126B TMEM127 TMEM128 TMEM129 TMEM131
TMEM134 TMEM138 TMEM143 TMEM144 TMEM147 TMEM14A TMEM14B TMEM14C TMEM165 TMEM167B TMEM168 TMEM169 TMEM17 TMEM170A TMEM170B TMEM175 TMEM177 TMEM179B TMEM18 TMEM181 TMEM182 TMEM183A TMEM184A TMEM184C TMEM185A
TMEM192 TMEM198 TMEM200B TMEM205 TMEM209 TMEM214 TMEM216 TMEM217 TMEM221 TMEM222 TMEM229B TMEM230 TMEM231 TMEM232 TMEM234 TMEM242 TMEM243 TMEM244 TMEM245 TMEM248 TMEM250 TMEM254 TMEM259 TMEM260 TMEM263
TMEM267 TMEM272 TMEM33 TMEM35B TMEM39A TMEM39B TMEM40 TMEM41A TMEM41B TMEM42 TMEM43 TMEM44 TMEM45A TMEM50A TMEM50B TMEM52 TMEM59 TMEM60 TMEM62 TMEM63A TMEM63B TMEM63C TMEM65 TMEM67 TMEM68
TMEM69 TMEM70 TMEM74B TMEM79 TMEM82 TMEM86A TMEM87A TMEM87B TMEM8B TMEM9 TMEM91 TMEM94 TMEM97 TMEM9B TMF1 TMOD2 TMOD3 TMPO TMPPE TMSB10 TMSB4X TMT1B TMTC2 TMTC3 TMUB2
TMX1 TMX2 TMX3 TMX4 TNFAIP3 TNFAIP8 TNFRSF10A TNFRSF10B TNFRSF10C TNFRSF19 TNFRSF21 TNFRSF6B TNFRSF8 TNFSF9 TNIK TNIP1 TNIP2 TNK2 TNKS TNKS2 TNNI3K TNNT1 TNPO1 TNPO2 TNPO3
TNRC18 TNRC6A TNRC6B TNRC6C TNS2 TNS4 TOB1 TOB2 TOGARAM1 TOGARAM2 TOLLIP TOMM20 TOMM20L TOMM22 TOMM34 TOMM40 TOMM40L TOMM5 TOMM6 TOMM7 TOMM70 TOP1 TOP1MT TOP2B TOP6BL
TOPORS TOR1A TOR1AIP1 TOR1B TOR2A TOR3A TOR4A TP53 TP53BP1 TP53BP2 TP53I11 TP53I13 TP53I3 TP53INP1 TPBG TPCN1 TPD52 TPD52L1 TPD52L2 TPGS1 TPGS2 TPH2 TPI1 TPK1 TPM1
TPP2 TPR TPRA1 TPRG1 TPRKB TPST1 TPX2 TRA2A TRA2B TRABD TRABD2A TRABD2B TRADD TRAF3 TRAF4 TRAF6 TRAF7 TRAFD1 TRAIP TRAK1 TRAK2 TRAM1 TRAM2 TRAP1 TRAPPC10
TRAPPC11 TRAPPC12 TRAPPC13 TRAPPC2 TRAPPC2B TRAPPC2L TRAPPC3 TRAPPC6B TRAPPC8 TRAPPC9 TRAV13-1 TRAV40 TRAV41 TRAV5 TRAV8-3 TRAV8-6 TRBV13 TRBV20-1 TRBV9 TRDMT1 TREH TRERF1 TREX1 TRGV1 TRGV9
TRHDE TRIAP1 TRIB1 TRIB2 TRIM11 TRIM14 TRIM15 TRIM2 TRIM21 TRIM23 TRIM24 TRIM25 TRIM26 TRIM27 TRIM28 TRIM3 TRIM32 TRIM33 TRIM35 TRIM36 TRIM37 TRIM38 TRIM4 TRIM41 TRIM44
TRIM45 TRIM46 TRIM47 TRIM52 TRIM56 TRIM59 TRIM6 TRIM6-TRIM34 TRIM65 TRIM66 TRIM68 TRIM69 TRIM8 TRIM9 TRIO TRIOBP TRIP10 TRIP11 TRIP12 TRIP4 TRIP6 TRIQK TRIT1 TRMO TRMT10A
TRMT10C TRMT11 TRMT112 TRMT13 TRMT1L TRMT44 TRMT5 TRMT6 TRMT61A TRMT61B TRNAU1AP TRNT1 TROAP TRPC4AP TRPM6 TRPM7 TRPM8 TRPV1 TRPV2 TRPV6 TRUB1 TRUB2 TSACC TSC2 TSC22D1
TSC22D2 TSEN15 TSEN2 TSEN54 TSFM TSG101 TSGA10 TSHR TSLIG3A TSLIG3B TSLIG3C TSLP TSN TSNARE1 TSNAX TSNAX-DISC1 TSNAXIP1 TSPAN1 TSPAN10 TSPAN12 TSPAN14 TSPAN33 TSPAN9 TSPYL1 TSPYL4
TSR1 TSSK6 TSTD1 TSTD3P TTBK2 TTC12 TTC13 TTC14 TTC16 TTC17 TTC19 TTC21B TTC23 TTC23L TTC24 TTC31 TTC32 TTC33 TTC38 TTC39A TTC39B TTC39C TTC4 TTC5 TTC6
TTC7A TTC8 TTC9C TTF1 TTF2 TTI2 TTK TTLL1 TTLL11 TTLL12 TTLL3 TTLL4 TTLL5 TTLL6 TTLL7 TTPAL TTYH1 TTYH2 TUBA1A TUBA1B TUBA1C TUBA4A TUBB TUBB2A TUBB3
TUBB4B TUBB8 TUBD1 TUBE1 TUBG1 TUBG2 TUBGCP3 TUBGCP4 TUBGCP5 TUBGCP6 TUFM TUFT1 TULP3 TULP4 TUSC2 TUT1 TUT4 TUT7 TWNK TXLNA TXLNG TXN2 TXNDC11 TXNDC12 TXNDC15
TXNDC16 TXNDC17 TXNDC9 TXNL1 TXNL4A TXNL4B TXNRD1 TXNRD2 TYK2 TYMS TYRO3 TYW3 TYW5 U2AF2 U2SURP UACA UAP1 UBA2 UBA5 UBA52 UBA6 UBAC2 UBALD1 UBALD2 UBAP1
UBAP2 UBAP2L UBASH3B UBE2A UBE2C UBE2D2 UBE2D3 UBE2D4 UBE2E3 UBE2F UBE2F-SCLY UBE2J1 UBE2L5 UBE2L6 UBE2N UBE2O UBE2Q1 UBE2V1 UBE2V2 UBE2W UBE2Z UBE3B UBE3D UBE4A UBE4B
UBFD1 UBIAD1 UBL5 UBL7 UBLCP1 UBN2 UBOX5 UBP1 UBQLN1 UBQLN2 UBQLN4 UBR1 UBR2 UBR3 UBR4 UBR7 UBTD1 UBTF UBXN1 UBXN11 UBXN2A UBXN2B UBXN4 UBXN6 UBXN7
UCHL3 UCHL5 UCK2 UCKL1 UCN UCN2 UEVLD UFL1 UGCG UGDH UGGT1 UGGT2 UGP2 UHMK1 UIMC1 ULBP1 ULBP3 ULK1 ULK3 ULK4 UMAD1 UMPS UNC119 UNC13A UNC13B
UNC13D UNC45A UNC5B UNC5CL UNG UNK UPF1 UPF3A UPF3B UPP1 UPP2 UPRT UQCC1 UQCC2 UQCC3 UQCC4 UQCC5 UQCC6 UQCR10 UQCR11 UQCRB UQCRC1 UQCRFS1 UQCRQ URB1
URB2 URGCP URM1 UROD UROS USE1 USF1 USF2 USHBP1 USO1 USP1 USP13 USP15 USP18 USP2 USP20 USP21 USP24 USP25 USP28 USP3 USP30 USP31 USP32 USP34
USP37 USP38 USP39 USP4 USP40 USP42 USP43 USP45 USP46 USP48 USP49 USP5 USP53 USP54 USP7 USP8 USP9X USPL1 UST UTP11 UTP14C UTP15 UTP20 UTP23 UTP25
UTP3 UTP4 UTP6 UTRN UXS1 VAC14 VAMP1 VAMP4 VAMP8 VANGL1 VAPA VAPB VARS1 VARS2 VASP VAT1 VAV2 VCL VCP VCPIP1 VCPKMT VDAC1 VDAC2 VDAC3 VDR
VEGFA VEPH1 VEZF1 VEZT VGLL3 VGLL4 VHL VILL VIM VIPAS39 VIPR1 VIRMA VKORC1 VLDLR VMA12 VMA22 VMAC VMO1 VMP1 VOPP1 VPS13A VPS13B VPS13C VPS13D VPS16
VPS18 VPS25 VPS26A VPS26B VPS26C VPS28 VPS29 VPS33A VPS33B VPS35 VPS35L VPS36 VPS37A VPS37C VPS39 VPS41 VPS45 VPS4B VPS50 VPS51 VPS53 VPS54 VPS72 VPS8 VPS9D1
VRK1 VRK2 VRK3 VRTN VSIG10 VSIG8 VSIR VSNL1 VTA1 VTCN1 VTI1A VTI1B VWA5A VWA5B2 VWA7 VWA8 VWC2L VWDE WAC WAPL WARS2 WAS WASF1 WASF2 WASF3
WASHC2C WASHC4 WASL WBP11 WBP1L WBP2 WDFY1 WDFY2 WDFY3 WDHD1 WDPCP WDR11 WDR12 WDR18 WDR19 WDR20 WDR25 WDR26 WDR27 WDR3 WDR31 WDR33 WDR36 WDR37 WDR38
WDR4 WDR41 WDR44 WDR45 WDR47 WDR48 WDR53 WDR54 WDR55 WDR5B WDR6 WDR62 WDR7 WDR70 WDR73 WDR74 WDR75 WDR81 WDR82 WDR87 WDR89 WDR93 WDSUB1 WDTC1 WFDC10A
WFDC3 WFS1 WHAMM WHR1 WHRN WIPF2 WIPI2 WLS WNK4 WNT1 WNT10A WNT10B WNT11 WNT2B WNT9A WRAP53 WSB1 WSB2 WSCD1 WSCD2 WTAP WWOX WWP2 XKR9 XKRX
XPA XPC XPNPEP1 XPO1 XPO5 XPO6 XPO7 XPOT XPR1 XRCC1 XRCC2 XRCC5 XRN1 XRN2 XRRA1 XXYLT1 XYLB XYLT1 YAE1 YAF2 YAP1 YARS1 YARS2 YBEY YBX1
YBX3 YEATS4 YIPF1 YIPF2 YIPF3 YIPF4 YIPF5 YIPF7 YJU2 YJU2B YLPM1 YME1L1 YOD1 YPEL2 YPEL5 YTHDC1 YTHDC2 YTHDF2 YWHAE YWHAZ YY1 YY1AP1 ZAR1L ZBBX ZBED11
ZBED3 ZBED4 ZBED5 ZBED6 ZBED8 ZBED8L ZBTB1 ZBTB10 ZBTB12 ZBTB14 ZBTB16 ZBTB17 ZBTB18 ZBTB20 ZBTB25 ZBTB26 ZBTB3 ZBTB35 ZBTB37 ZBTB38 ZBTB4 ZBTB41 ZBTB42 ZBTB44 ZBTB49
ZBTB5 ZBTB7B ZBTB8A ZC2HC1A ZC3H10 ZC3H11A ZC3H13 ZC3H14 ZC3H15 ZC3H18 ZC3H3 ZC3H6 ZC3H7A ZC3H7B ZC3H8 ZC3HAV1 ZC3HC1 ZCCHC10 ZCCHC17 ZCCHC2 ZCCHC24 ZCCHC4 ZCCHC8 ZCCHC9 ZCRB1
ZCWPW1 ZCWPW2 ZDHHC12 ZDHHC13 ZDHHC17 ZDHHC18 ZDHHC2 ZDHHC3 ZDHHC4 ZDHHC5 ZDHHC6 ZDHHC7 ZDHHC8 ZDHHC9 ZEB1 ZFAND1 ZFAND2A ZFAND2B ZFAND4 ZFAND5 ZFAND6 ZFAT ZFC3H1 ZFHX2 ZFHX4
ZFP1 ZFP30 ZFP36 ZFP36L1 ZFP37 ZFP41 ZFP62 ZFP64 ZFP69B ZFP82 ZFP91 ZFP91-CNTF ZFPL1 ZFTRAF1 ZFX ZFYVE19 ZFYVE26 ZFYVE27 ZFYVE9 ZGPAT ZGRF1 ZHX1 ZHX2 ZKSCAN2 ZKSCAN3
ZKSCAN4 ZKSCAN8 ZMAT1 ZMAT2 ZMAT3 ZMIZ1 ZMPSTE24 ZMYM1 ZMYM4 ZMYND10 ZMYND11 ZMYND12 ZMYND15 ZMYND8 ZNF106 ZNF107 ZNF112 ZNF114 ZNF117 ZNF12 ZNF121 ZNF133 ZNF138 ZNF14 ZNF143
ZNF148 ZNF16 ZNF165 ZNF17 ZNF174 ZNF177 ZNF18 ZNF180 ZNF181 ZNF189 ZNF19 ZNF195 ZNF197 ZNF2 ZNF200 ZNF207 ZNF212 ZNF213 ZNF214 ZNF215 ZNF219 ZNF221 ZNF222 ZNF226 ZNF227
ZNF23 ZNF230 ZNF232 ZNF235 ZNF236 ZNF239 ZNF248 ZNF25 ZNF250 ZNF251 ZNF253 ZNF256 ZNF260 ZNF263 ZNF273 ZNF276 ZNF277 ZNF280C ZNF281 ZNF282 ZNF286A ZNF292 ZNF296 ZNF3 ZNF30
ZNF318 ZNF321P ZNF324 ZNF333 ZNF335 ZNF337 ZNF33A ZNF33B ZNF34 ZNF343 ZNF346 ZNF35 ZNF354A ZNF354B ZNF362 ZNF365 ZNF367 ZNF383 ZNF384 ZNF385A ZNF385B ZNF391 ZNF394 ZNF395 ZNF397
ZNF398 ZNF407 ZNF410 ZNF414 ZNF418 ZNF423 ZNF425 ZNF426 ZNF430 ZNF432 ZNF438 ZNF440 ZNF441 ZNF444 ZNF45 ZNF451 ZNF460 ZNF467 ZNF473 ZNF484 ZNF487 ZNF488 ZNF490 ZNF492 ZNF497
ZNF500 ZNF511 ZNF514 ZNF516 ZNF517 ZNF518A ZNF518B ZNF524 ZNF525 ZNF528 ZNF532 ZNF543 ZNF544 ZNF546 ZNF547 ZNF548 ZNF552 ZNF554 ZNF557 ZNF558 ZNF559 ZNF561 ZNF562 ZNF564 ZNF566
ZNF567 ZNF570 ZNF572 ZNF573 ZNF574 ZNF575 ZNF576 ZNF579 ZNF580 ZNF581 ZNF585B ZNF586 ZNF587B ZNF589 ZNF592 ZNF593 ZNF594 ZNF596 ZNF598 ZNF599 ZNF607 ZNF609 ZNF610 ZNF613 ZNF616
ZNF619 ZNF620 ZNF621 ZNF622 ZNF623 ZNF624 ZNF628 ZNF638 ZNF639 ZNF641 ZNF644 ZNF646 ZNF648 ZNF652 ZNF653 ZNF654 ZNF655 ZNF668 ZNF669 ZNF670 ZNF670-ZNF695 ZNF672 ZNF675 ZNF678 ZNF680
ZNF682 ZNF684 ZNF688 ZNF689 ZNF691 ZNF692 ZNF695 ZNF696 ZNF697 ZNF701 ZNF704 ZNF706 ZNF708 ZNF709 ZNF714 ZNF721 ZNF724 ZNF74 ZNF740 ZNF746 ZNF747 ZNF76 ZNF761 ZNF764 ZNF765
ZNF77 ZNF770 ZNF771 ZNF774 ZNF775 ZNF776 ZNF778 ZNF780B ZNF781 ZNF782 ZNF783 ZNF786 ZNF787 ZNF789 ZNF79 ZNF790 ZNF791 ZNF793 ZNF800 ZNF81 ZNF813 ZNF816 ZNF821 ZNF823 ZNF827
ZNF830 ZNF836 ZNF837 ZNF839 ZNF84 ZNF843 ZNF852 ZNF860 ZNF862 ZNF91 ZNF92 ZNFX1 ZNHIT6 ZNRD2 ZNRF1 ZNRF2 ZPR1 ZRANB2 ZRANB3 ZRSR2 ZSCAN2 ZSCAN21 ZSCAN25 ZSCAN26 ZSCAN29
ZSCAN31 ZSCAN32 ZSCAN9 ZSWIM3 ZSWIM4 ZSWIM6 ZSWIM7 ZW10 ZWINT ZXDC ZYG11B ZYX ZZEF1 ZZZ3
